Organism: Caenorhabditis elegans
Source: Alliance of Genome Resources disease annotations
Evidence codes: IEA electronic annotation

Associated genes (1):
- mks-1: implicated via orthology, IEA based on MKS1 (Hsa)

Disease: Joubert Syndrome 28
A Joubert syndrome that has material basis in homozygous or compound heterozygous mutation in the MKS1 gene on chromosome 17q23.
Identifier: DOID:0110997
Synonyms: JBTS28
Parent terms: is a Joubert syndrome; is a intellectual disability
